Organism: Homo sapiens
Source: miEAA, NPInter precursor

microRNAs (1):
hsa-mir-26a-1

microRNA set: SETD2
